# vulA

Organism: Caenorhabditis elegans
Source: WormBase anatomy annotations

adult vulval toroid cell, A, formed by fusion of precursors of lineage names P5.paaa, P5.paap, P7.pppa and P7.pppp

Genes expressed here (69):
- sca-1 (Calcium-transporting ATPase): WBPaper00004551
- csk-1 (Serine-threonine/tyrosine-protein kinase catalytic domain-containing protein;Tyrosine-protein kinase csk-1): WBPaper00005681
- evl-20 (ADP-ribosylation factor-like protein 2): WBPaper00005256
- lin-11 (Protein lin-11): WBPaper00004906; WBPaper00005954; WBPaper00032452
- sqv-7 (UDP-sugar transporter sqv-7): WBPaper00005540
- eff-1 (Protein kinase domain-containing protein): WBPaper00040292
- src-1 (Tyrosine protein-kinase src-1): WBPaper00005681
- dre-1 (F-box domain-containing protein;F-box protein dre-1): WBPaper00029151
- eor-1 (C2H2-type domain-containing protein;Zinc finger protein): WBPaper00005344
- mab-20 (Semaphorin-2A): WBPaper00003939
- sax-7 (Fibronectin type-III domain-containing protein;Neuroglian)
- nid-1 (Nidogen): WBPaper00004414
- zmp-1 (Matrix metalloproteinase-A): WBPaper00005842; WBPaper00013312
- aff-1 (Cell fusion protein aff-1): WBPaper00050879
- par-3 (PDZ domain-containing protein;Partitioning defective protein 3): WBPaper00024262
- C09F5.1 (BRICHOS domain-containing protein;BRICHOS domain-containing protein C09F5.1): WBPaper00053826
- sqv-1 (UDP-glucuronate decarboxylase): WBPaper00005540
- let-413 (PDZ domain-containing protein;Protein Scribble homolog let-413): WBPaper00004214
- vab-10 (Calponin-homology (CH) domain-containing protein;GAR domain-containing protein;Microtubule-actin cross-linking factor 1;Nesprin-1;Spectrin beta chain): WBPaper00065564
- alx-1 (Apoptosis-linked gene 2-interacting protein X 1): WBPaper00026869
- gsa-1 (Guanine nucleotide-binding protein G(s) subunit alpha): uncertain, WBPaper00002864
- unc-70 (Spectrin beta chain): WBPaper00065564
- ins-7 (Insulin-like peptide 7;putative insulin-like peptide beta-type 4): WBPaper00004623
- smp-1 (Sema domain-containing protein;Semaphorin-1A): WBPaper00025240
- baz-2 (Bromodomain adjacent to zinc finger domain protein 2): WBPaper00003499; WBPaper00003997
- cdh-3 (Cadherin-3): WBPaper00002636 | enriched, WBPaper00065841
- vang-1 (Vang-like protein): WBPaper00032129
- mup-4 (Transmembrane matrix receptor MUP-4): WBPaper00060366
- sel-2 (Putative neurobeachin homolog): WBPaper00028987 | uncertain, WBPaper00005281
- grl-25 (GRound-Like (grd related)): WBPaper00028754
- noah-1 (uncharacterized protein): WBPaper00060377
- lin-25 (Protein lin-25): WBPaper00003330
- mig-2 (Ras-related C3 botulinum toxin substrate 1;Signal recognition particle protein): WBPaper00002878
- lin-29 (C2H2-type domain-containing protein;Zinc finger transcription factor lin-29): uncertain, WBPaper00002521
- ubq-2 (Ubiquitin): uncertain, WBPaper00002284
- F44B9.5 (Lipid droplet-regulating VLDL assembly factor AUP1 homolog): WBPaper00005281
- plx-1 (Sema domain-containing protein): WBPaper00005257; WBPaper00025151; WBPaper00025240
- gpb-1 (Guanine nucleotide-binding protein subunit beta-1;WD_REPEATS_REGION domain-containing protein): WBPaper00002525
- ins-4 (putative insulin-like peptide beta-type 1): WBPaper00004623
- grl-10 (Ground-like domain-containing protein): WBPaper00028754
- sur-2 (Mediator of RNA polymerase II transcription subunit 23): WBPaper00002286
- eor-2 (EOR-2): WBPaper00005344
- daf-3 (Smad protein daf-3): uncertain, WBPaper00002915
- sel-8 (Protein lag-3): uncertain, WBPaper00004207
- lin-36 (Protein lin-36): WBPaper00003632
- hda-1 (Histone deacetylase 1): WBPaper00043890
- smp-2 (Sema domain-containing protein): WBPaper00025240
- egl-18 (Putative transcription factor egl-18): WBPaper00005609; WBPaper00006429
- nck-1 (NCK (Non-Catalytic region of tyrosine Kinase) adaptor protein family): WBPaper00038275
- rcan-1 (Calcipressin-like protein): WBPaper00005829
- dpy-31 (Zinc metalloproteinase dpy-31): WBPaper00024637 | enriched, WBPaper00065841
- pry-1 (Axin-like protein pry-1): uncertain, WBPaper00005278
- nas-37 (Zinc metalloproteinase nas-37): WBPaper00024579
- rfl-1 (NEDD8-activating enzyme E1 catalytic subunit): WBPaper00033469
- nhr-67 (Nuclear hormone receptor family member nhr-67): WBPaper00029327
- dab-1 (PID domain-containing protein): WBPaper00006219
- rabi-1 (GDP/GTP exchange factor Sec2 N-terminal domain-containing protein): WBPaper00005281
- lpr-3 (Lipocalin domain-containing protein): WBPaper00060377 | enriched, WBPaper00065841
- unc-73 (CRAL-TRIO domain-containing protein;DH domain-containing protein;Rho guanine nucleotide exchange factor 26;Triple functional domain protein): WBPaper00003027
- itr-1 (Inositol 1,4,5-trisphosphate receptor itr-1): WBPaper00003693
- pop-1 (Protein pop-1): WBPaper00002998
- daf-12 (Nuclear hormone receptor HR3;Nuclear hormone receptor family member daf-12): WBPaper00004181
- cht-3 (Chitinase-like protein C25A8.4): WBPaper00005281
- let-60 (Ras protein let-60): WBPaper00003049
- spc-1 (Spectrin alpha chain): WBPaper00065564
- grl-4 (Ground-like domain-containing protein): WBPaper00028754
- cdf-1 (Cation diffusion facilitator family protein 1;Zinc transporter 1): WBPaper00005255
- sma-1 (Spectrin beta chain): WBPaper00065564 | enriched, WBPaper00065841
- mrp-1 (ABC-type glutathione-S-conjugate transporter): WBPaper00002619; WBPaper00026626

Genes expressed here: enriched, WBPaper00065841 (393):
aagr-4 abce-1 abch-1 abcx-1 abu-12 abu-13 acn-1 acs-3 afd-1 agmo-1 anr-37 atf-2 atf-8 B0284.5 B0393.5 B0403.5 bed-3 best-15 blmp-1 bop-1 btbz-2 bus-10 bus-24 byn-1 C01B10.11
C04G2.10 C04G2.14 C05D9.4 C06B8.7 C06E7.4 C06G1.1 C07E3.10 C08G9.2 C10A4.9 C11H1.5 C11H1.9 C14A4.7 C15F1.2 C16B8.2 C17E4.11 C18D11.1 C24H12.4 C26B9.3 C29F9.6 C30G12.4 C34C12.6 C35A11.2 C36A4.14 C36B7.4 C36B7.5
C37C3.17 C39B5.2 C49G7.14 C49H3.16 C50B6.9 C52G5.2 C53H9.2 cdl-1 ceh-30 ceh-43 cest-17 che-14 ckb-3 cki-1 cog-1 col-105 col-109 col-111 col-113 col-14 col-154 col-173 col-174 col-177 col-186
col-33 col-34 col-48 col-61 col-68 col-69 col-89 col-97 cpg-22 cpg-23 cpn-2 cuti-1 cutl-17 cutl-20 cutl-21 cutl-24 cutl-28 cutl-29 cutl-4 cutl-8 cutl-9 daf-6 dao-5 dbd-14 dbd-15
dbd-5 dbd-7 dbd-8 dbd-9 dex-1 dgn-1 dhs-16 dhs-5 dkc-1 dohh-1 dpy-13 drr-2 duxl-1 dyf-4 eat-20 eef-1A.1 eef-2 efl-3 egl-17 egl-43 eif-6 elf-1 eri-7 exc-6 F01D5.6
F07E5.5 F10D11.6 F13B6.1 F14B8.5 F14B8.6 F14F7.5 F14F7.7 F15D4.5 F18E9.4 F19B10.10 F19G12.10 F19G12.9 F23C8.7 F26E4.7 F32D8.7 F33A8.7 F33D4.6 F35D2.3 F36H1.11 F39D8.3 F43C1.5 F43G6.4 F44E2.4 F46G11.2 F49E2.2
F53C3.8 F53F4.11 F54D1.6 F56B3.2 F56C9.8 F56D3.1 F57F5.3 F57G12.2 F58B3.4 F58D5.2 F58E6.13 F59B2.8 F59F5.7 fbxa-11 fbxa-115 fbxb-101 fbxc-39 fbxc-40 fbxc-6 fib-1 fkb-4 fshr-1 gad-2 garr-1 gei-14
gfm-1 gip-2 gldi-1 gly-6 gpa-17 gpn-1 grd-12 grd-16 grdn-1 grh-1 grl-12 grl-18 grwd-1 gtnt-1 H03E18.1 H06I04.3 H09G03.1 H10E21.4 H16D19.5 ham-1 herd-1 hhat-1 hil-7 hlh-2 hpo-36
idpp-5 igcm-1 igcm-3 ipla-5 irk-2 jud-4 K02E10.6 K02E7.5 K02E7.6 K02G10.15 K03H9.3 K06B9.6 K07A1.13 K08C7.4 K09E9.7 K12G11.6 kars-1 klp-19 lars-1 lelo-4 let-4 let-653 lgc-21 lgc-27 lin-12
lin-26 lin-42 linc-19 lipl-6 lips-3 lips-7 lips-9 lon-8 lpd-6 lpd-7 lpr-1 lpr-4 lpr-5 lpr-6 ltd-1 M03E7.2 M03F4.6 mab-7 mam-5 mam-8 mars-1 mboa-1 mcm-6 mlc-7 mlt-8
mlt-9 mltn-13 mnm-2 moc-5 mom-2 mua-3 mut-14 nap-1 nas-13 nas-7 ngp-1 nhr-25 nmgp-1 noah-2 nog-1 nol-53 nol-56 nol-58 npp-3 nst-1 nsy-4 nucl-1 oac-46 pals-26 paqr-3
pgp-5 phlp-2 pno-1 ppm-1.G pqn-35 prg-1 prmt-1 ptr-1 ptr-10 ptr-15 ptr-16 ptr-17 ptr-18 ptr-2 ptr-4 puf-12 pugs-4 qua-1 R02E4.3 R03H10.2 R03H10.6 R05G9R.1 R07E5.4 R08A2.5 R102.11
R10E11.9 R11H6.4 ram-5 rbd-1 rig-4 rpl-11.2 rpl-15 rpl-17 rpl-18A rpl-23A.2 rpl-28 rpl-4 rpl-5 rpl-6 rpl-7A rps-2 rps-6 rps-7 rrp-1 rrsr-1 sem-2 set-10 set-19 set-20 spd-5
spi-1 spp-13 sptf-2 sqd-1 sqt-3 sru-27 ssb-1 sth-1 sto-1 suro-1 T02G6.10 T06D8.10 T06E6.1 T06G6.4 T09B4.8 T12G3.4 T13C2.2 T16G1.2 T17H7.7 T19A5.3 T19B10.2 T25G12.11 tag-151 tba-4 ten-1
trm-1 tsp-17 txdc-12.1 ugt-31 utp-20 vab-2 vab-23 vig-1 W02F12.8 W04A8.4 W04C9.4 W06A11.1 W09G12.10 wrt-6 Y105C5A.14 Y105E8A.13 Y17D7C.6 Y18H1A.9 Y23H5A.8 Y32G9B.1 Y36E3A.2 Y38H6A.5 Y38H6C.16 Y43B11AR.3 Y45F10D.14
Y46G5A.29 Y46G5A.7 Y48A6B.3 Y48G1BM.6 Y48G8AL.12 Y48G8AL.16 Y53F4B.27 Y54F10AM.6 Y64G10A.7 Y71G12B.25 Y79H2A.2 ZC204.14 ZC513.2 ZK154.1 ZK662.6 ZK84.1 ZK899.2 zmp-2

Identifier: WBbt:0006762
Parent terms: is a vulval cell; is a syncytium
